GPI Anchor Binding (GO:0034235)
Homo sapiens, Enrichr library GO Molecular Function 2026

Set type: genes annotated to a Gene Ontology molecular function
Resource: http://www.geneontology.org/

Genes (9):
CEACAM5 FCGR3B DPEP1 GPAA1 PIGT THY1 PIGK ULBP2 PIGU
